Cornelia de Lange syndrome 1
Mus musculus, Alliance of Genome Resources disease annotations

A Cornelia de Lange syndrome characterized by facial dysmorphism, including low anterior hairline, arched eyebrows, synophrys, anteverted nares, maxillary prognathism, long philtrum, thin lips, and 'carp' mouth, in association with prenatal and postnatal growth retardation, impaired intellectual development, and, in many cases, upper limb anomalies that has material basis in heterozygous mutation in the NIPBL gene, which encodes a component of the cohesin complex, on chromosome 5p13.

Identifier: DOID:0080505
Synonyms: CDLS1
Parent terms: is a autosomal dominant disease; is a Cornelia de Lange syndrome
Evidence codes: IEA electronic annotation; TAS traceable author statement

Associated genes (1):
- Nipbl (NIPBL cohesin loading factor): implicated, TAS (Nipbl<Gt(RRS564)Byg>) PMID:32800293; TAS (Nipbl<Gt(RRS564)Byg>) PMID:19763162 | implicated via orthology, IEA based on NIPBL (Hsa)
